Set: EXT2
Species: Homo sapiens
Database: Enrichr library BioPlex 2017
Set type: proteins that physically interact with the named protein or belong to its complex
Resource: http://bioplex.hms.harvard.edu/

Genes (10):
- AFAP1 (actin filament associated protein 1)
- ATE1 (arginyltransferase 1)
- CUX1 (cut like homeobox 1)
- EXT1 (exostosin glycosyltransferase 1)
- HLA-DPB1 (major histocompatibility complex, class II, DP beta 1)
- INVS (inversin)
- NOP9 (NOP9 nucleolar protein)
- RBFA (ribosome binding factor A)
- TTC19 (tetratricopeptide repeat domain 19)
- USP30 (ubiquitin specific peptidase 30)
